Organism: Homo sapiens
Source: Harmonizome dataset DISEASES Text-mining Gene-Disease Association Evidence Scores
Set type: disease
Association: gene-disease associations from automated text-mining of biomedical literature
Measurement: association by text-mining

Genes (20):
RFXAP RFX5 CIITA RFX1 RFXANK HLA-DRB1 ANK1 CD4 HLA-DMA HLA-B LAG3 HLA-C CD74 HLA-E HLA-DRB4 CD40LG HLA-DRB5 HLA-DQB1 JAK1 HLA-DQB3

Gene list: mhc class ii deficiency
OMIM mapping confirmed by DO. [SN]. (Human Disease Ontology, DOID_5812)
